Zootoca vivipara: curated Gene Ontology annotations
Source: UniProt-GOA
Evidence codes: ISS sequence or structural similarity

mitochondrial inner membrane (cellular component, GO:0005743)
- MT-CYB (Cytochrome b): located in, ISS
